Organism: Rattus norvegicus
Source: miEAA, miRWalk GO mature

microRNAs (8):
rno-miR-1-3p rno-miR-130a-3p rno-miR-290 rno-miR-30a-5p rno-miR-30b-5p rno-miR-30c-5p rno-miR-30e-5p rno-miR-382-5p

microRNA set: GO0003197 endocardial cushion development
